Organism: Homo sapiens
Source: Harmonizome dataset Roadmap Epigenomics Histone Modification Site Profiles
Set type: histone modification site profile
Association: gene-histone modification site profile associations by modification of histone near gene in cell or tissue
Measurement: histone DNA-binding by ChIP-seq

Genes (56):
- ADGRE1 (adhesion G protein-coupled receptor E1)
- ANKRD34C (ankyrin repeat domain 34C)
- ARHGAP39 (Rho GTPase activating protein 39)
- C10orf53 (chromosome 10 open reading frame 53)
- CRIPAK
- DOCK2 (dedicator of cytokinesis 2)
- ERICH3 (glutamate rich 3)
- EVX2 (even-skipped homeobox 2)
- FBXO39 (F-box protein 39)
- H2BC10 (H2B clustered histone 10)
- H3C6 (H3 clustered histone 6)
- H3C7 (H3 clustered histone 7)
- KRTAP2-2 (keratin associated protein 2-2)
- KRTAP4-6 (keratin associated protein 4-6)
- KRTAP7-1 (keratin associated protein 7-1)
- LIN28B (lin-28 RNA binding posttranscriptional regulator B)
- LOC100499489
- LOC100505776
- LOC285593
- LOC648987
- LOC730159
- LYPD5 (LY6/PLAUR domain containing 5)
- MIR124-2 (microRNA 124-2)
- MIR4255 (microRNA 4255)
- MIR526B (microRNA 526b)
- NKX2-6 (NK2 homeobox 6)
- OR10H3 (olfactory receptor family 10 subfamily H member 3)
- OR10H4 (olfactory receptor family 10 subfamily H member 4)
- OR13A1 (olfactory receptor family 13 subfamily A member 1)
- OR1A1 (olfactory receptor family 1 subfamily A member 1)
- OR1F2P (olfactory receptor family 1 subfamily F member 2 pseudogene)
- OR2M2 (olfactory receptor family 2 subfamily M member 2)
- OR4A16 (olfactory receptor family 4 subfamily A member 16)
- OR4K1 (olfactory receptor family 4 subfamily K member 1)
- OR4K14 (olfactory receptor family 4 subfamily K member 14)
- OR7E24 (olfactory receptor family 7 subfamily E member 24)
- PCDHA10 (protocadherin alpha 10)
- PCDHB2 (protocadherin beta 2)
- PRDM2 (PR/SET domain 2)
- RANBP17 (RAN binding protein 17)
- RIMBP2 (RIMS binding protein 2)
- ROCK1P1 (Rho associated coiled-coil containing protein kinase 1 pseudogene 1)
- RPA2 (replication protein A2)
- SBF1P1 (SET binding factor 1 pseudogene 1)
- SNORD108 (small nucleolar RNA, C/D box 108)
- SNORD115-37 (small nucleolar RNA, C/D box 115-37)
- SNORD115-48 (small nucleolar RNA, C/D box 115-48)
- SNORD116-15 (small nucleolar RNA, C/D box 116-15)
- SPAG6 (sperm associated antigen 6)
- SPATA31H1 (SPATA31 subfamily H member 1)
- TAF7 (TATA-box binding protein associated factor 7)
- TOB2P1 (transducer of ERBB2, 2 pseudogene 1)
- ZMYM6 (zinc finger MYM-type containing 6)
- ZNF208 (zinc finger protein 208)
- ZNF280B (zinc finger protein 280B)
- ZSCAN23 (zinc finger and SCAN domain containing 23)

Set: H3K9me3_Adult Kidney
